# MOZ/MORF histone acetyltransferase complex

Organism: Caenorhabditis elegans
Source: Gene Ontology annotations
Aspect: cellular component
Evidence codes: IBA biological aspect of ancestor

A histone acetyltransferase complex that has histone H3 acetyltransferase and coactivator activities. Subunits of the human complex include MYST3/MOZ, MYST4/MORF, ING5, EAF6 and one of BRPF1, BRD1/BRPF2 and BRPF3.

Genes annotated directly: part of, IBA (5):
lin-49 lsy-12 phf-14 phf-15 zfp-1

Identifier: GO:0070776
Parent terms: is a H3 histone acetyltransferase complex
